Bcl6
Mus musculus, miEAA, NPInter mature

microRNAs (15):
mmu-miR-669d-5p mmu-miR-106b-3p mmu-miR-493-3p mmu-miR-33-3p mmu-miR-674-3p mmu-miR-879-3p mmu-miR-496a-3p mmu-miR-10a-3p mmu-miR-19a-3p mmu-miR-337-3p mmu-miR-669l-5p mmu-miR-339-3p mmu-miR-669b-5p mmu-miR-126a-5p mmu-miR-10b-3p
